Organism: Mus musculus
Source: Mouse Genome Informatics, Mammalian Phenotype annotations of single-gene genotypes

Genes whose perturbation gives this phenotype (1):
- Arid5b (AT-rich interaction domain 5B): Arid5b<tm1Pjh>/Arid5b<tm1Pjh> PMID:11483573

Phenotype: small endometrial glands
decrease in the average size of the simple or branched tubular glands located in the mucous membrane of the uterus
Identifier: MP:0009396
Synonyms: decreased endometrial gland size; small glandulae uterinae; small uterine glands
Parent terms: is a abnormal endometrial gland morphology
